# congenital stationary night blindness 1B

Organism: Mus musculus
Source: Rat Genome Database disease ontology annotations
Evidence codes: IAGP association of genotype and phenotype; ISO sequence orthology

A congenital stationary night blindness characterized by autosomal recessive inheritance that has material basis in mutation in the GRM6 gene on chromosome 5q35.

Genes annotated directly (2):
- Gpr179 (G protein-coupled receptor 179): ISO from ClinVar PMID:25741868
- Grm6 (glutamate receptor, metabotropic 6): IAGP from MouseDO; ISO from OMIM; ISO from ClinVar PMID:15781871

Identifier: DOID:0110865
Synonyms: congenital stationary night blindness 1B autosomal recessive; congenital stationary night blindness, type 1B; CSNB1B
Parent terms: is a congenital stationary night blindness; is a autosomal recessive disease
